Organism: Homo sapiens
Source: singleCellBase
Tissue: Ovary

Markers, PMID 31320652 (4):
AKIRIN1 CITED2 KRT18 LIPH

Cell type: Progenitor cells, Ovary
Subtypes: Mural granulosa cells and progenitor granulosa cells
Papers: Single-cell reconstruction of follicular remodeling in the Human adult ovary
